# endocytosis (GO:0006897)

Organism: Mus musculus
Source: miEAA, GO Annotations indirect mature

microRNAs (235):
mmu-miR-190a-5p, mmu-miR-466k, mmu-miR-668-3p, mmu-miR-19a-3p, mmu-miR-3059-5p, mmu-miR-105, mmu-miR-126a-5p, mmu-miR-466h-5p, mmu-miR-302a-3p, mmu-miR-1941-5p, mmu-miR-692, mmu-miR-181a-5p, mmu-miR-363-5p, mmu-miR-466d-3p, mmu-miR-129-5p, mmu-miR-380-5p, mmu-miR-151-5p, mmu-miR-3082-3p, mmu-miR-511-3p, mmu-miR-466m-3p, mmu-miR-3470a, mmu-miR-133a-3p, mmu-miR-669m-5p, mmu-miR-148b-3p, mmu-miR-148a-3p,
mmu-miR-325-3p, mmu-miR-207, mmu-miR-1907, mmu-miR-669a-3-3p, mmu-miR-301b-3p, mmu-miR-743a-3p, mmu-miR-30e-5p, mmu-miR-340-5p, mmu-miR-16-5p, mmu-miR-297b-5p, mmu-miR-10b-5p, mmu-miR-149-5p, mmu-miR-362-5p, mmu-miR-24-3p, mmu-miR-669d-5p, mmu-miR-344f-5p, mmu-miR-369-3p, mmu-miR-361-5p, mmu-miR-27a-3p, mmu-miR-466m-5p, mmu-miR-15a-5p, mmu-miR-200b-3p, mmu-miR-128-3p, mmu-miR-19b-3p, mmu-miR-3090-3p,
mmu-miR-335-3p, mmu-miR-466i-3p, mmu-miR-669e-5p, mmu-miR-344d-3p, mmu-miR-292a-3p, mmu-miR-466n-3p, mmu-miR-223-3p, mmu-miR-882, mmu-miR-466l-5p, mmu-miR-5101, mmu-miR-466j, mmu-miR-466a-5p, mmu-miR-877-5p, mmu-miR-3073a-5p, mmu-miR-129-1-3p, mmu-miR-301a-3p, mmu-miR-1b-5p, mmu-miR-5120, mmu-miR-452-3p, mmu-miR-669c-3p, mmu-miR-1198-5p, mmu-miR-22-3p, mmu-miR-1306-5p, mmu-miR-29b-3p, mmu-miR-324-3p,
mmu-miR-3098-5p, mmu-miR-362-3p, mmu-miR-129-2-3p, mmu-miR-195a-5p, mmu-miR-3102-5p, mmu-miR-297c-5p, mmu-miR-467a-5p, mmu-miR-155-5p, mmu-miR-344e-3p, mmu-miR-675-3p, mmu-miR-210-3p, mmu-miR-185-5p, mmu-miR-3110-5p, mmu-miR-1195, mmu-miR-3089-5p, mmu-miR-222-3p, mmu-miR-3473a, mmu-miR-330-5p, mmu-miR-1930-5p, mmu-miR-329-3p, mmu-miR-409-3p, mmu-miR-34b-5p, mmu-miR-1187, mmu-miR-10a-5p, mmu-miR-665-3p,
mmu-miR-470-5p, mmu-miR-466c-3p, mmu-miR-672-3p, mmu-miR-669i, mmu-miR-3969, mmu-miR-759, mmu-miR-9-5p, mmu-miR-221-3p, mmu-miR-717, mmu-miR-544-5p, mmu-miR-199a-5p, mmu-miR-205-5p, mmu-miR-3470b, mmu-miR-295-3p, mmu-miR-466q, mmu-miR-377-3p, mmu-miR-702-3p, mmu-miR-3058-5p, mmu-miR-448-3p, mmu-miR-302b-3p, mmu-miR-466p-3p, mmu-miR-152-3p, mmu-miR-669a-3p, mmu-miR-1188-5p, mmu-miR-1896,
mmu-miR-297a-5p, mmu-miR-466o-3p, mmu-miR-29c-3p, mmu-miR-466i-5p, mmu-miR-669j, mmu-miR-1946a, mmu-miR-1192, mmu-miR-3471, mmu-miR-3473d, mmu-miR-466a-3p, mmu-miR-126a-3p, mmu-miR-130a-3p, mmu-miR-804, mmu-miR-1971, mmu-miR-706, mmu-miR-489-3p, mmu-miR-150-5p, mmu-miR-214-3p, mmu-miR-466d-5p, mmu-miR-1958, mmu-miR-466b-3p, mmu-miR-467f, mmu-miR-449b, mmu-miR-410-3p, mmu-miR-3065-5p,
mmu-miR-130b-3p, mmu-miR-342-5p, mmu-miR-3472, mmu-miR-3087-3p, mmu-miR-294-3p, mmu-miR-495-3p, mmu-miR-448-5p, mmu-miR-467g, mmu-miR-1981-5p, mmu-miR-3069-5p, mmu-miR-709, mmu-miR-15b-5p, mmu-miR-871-5p, mmu-miR-669m-3p, mmu-miR-216b-5p, mmu-miR-466e-3p, mmu-miR-451a, mmu-miR-497a-5p, mmu-miR-466e-5p, mmu-miR-669f-3p, mmu-miR-3097-3p, mmu-miR-5135, mmu-miR-7b-5p, mmu-miR-342-3p, mmu-miR-876-5p,
mmu-miR-124-3p, mmu-miR-291a-3p, mmu-miR-1928, mmu-miR-34c-5p, mmu-miR-290a-3p, mmu-miR-1a-3p, mmu-miR-17-5p, mmu-miR-203-3p, mmu-miR-431-5p, mmu-miR-26a-5p, mmu-miR-541-5p, mmu-miR-466p-5p, mmu-miR-466f-3p, mmu-miR-1912-3p, mmu-miR-343, mmu-miR-297b-3p, mmu-miR-503-5p, mmu-miR-20a-5p, mmu-miR-298-5p, mmu-miR-3061-3p, mmu-miR-322-5p, mmu-miR-449c-5p, mmu-miR-27b-3p, mmu-miR-3966, mmu-miR-34a-5p,
mmu-miR-345-3p, mmu-miR-5127, mmu-miR-758-3p, mmu-miR-5106, mmu-miR-135a-5p, mmu-miR-374b-5p, mmu-miR-449a-5p, mmu-miR-743b-3p, mmu-miR-3082-5p, mmu-miR-1946b, mmu-miR-3108-5p, mmu-miR-29a-3p, mmu-miR-539-5p, mmu-miR-302d-3p, mmu-miR-466n-5p, mmu-miR-212-5p, mmu-miR-761, mmu-miR-1199-5p, mmu-miR-669k-3p, mmu-miR-697, mmu-miR-3102-3p, mmu-miR-546, mmu-miR-5125, mmu-miR-425-5p, mmu-miR-669o-3p,
mmu-miR-3093-5p, mmu-miR-3094-5p, mmu-miR-142a-5p, mmu-miR-669h-3p, mmu-miR-674-5p, mmu-miR-106a-5p, mmu-miR-339-5p, mmu-miR-136-5p, mmu-miR-3060-3p, mmu-let-7b-5p
